# positive regulation of cellular response to heat (GO:1900036)

Organism: Homo sapiens
Source: miEAA, GO Annotations indirect mature

microRNAs (85):
hsa-miR-6785-5p, hsa-miR-3175, hsa-miR-30a-5p, hsa-miR-4770, hsa-miR-650, hsa-miR-7845-5p, hsa-miR-143-3p, hsa-miR-6771-3p, hsa-miR-939-5p, hsa-miR-4728-5p, hsa-miR-544b, hsa-miR-335-3p, hsa-miR-149-3p, hsa-miR-3126-5p, hsa-miR-3160-3p, hsa-miR-30c-5p, hsa-miR-6883-5p, hsa-miR-548c-3p, hsa-miR-5693, hsa-miR-1321, hsa-miR-4659b-3p, hsa-miR-6760-5p, hsa-miR-147b-3p, hsa-miR-486-3p, hsa-miR-216b-5p,
hsa-miR-30d-5p, hsa-miR-34a-5p, hsa-miR-548ao-5p, hsa-miR-4659a-3p, hsa-miR-3162-5p, hsa-miR-4257, hsa-miR-655-5p, hsa-miR-449b-5p, hsa-miR-3612, hsa-miR-676-5p, hsa-miR-92a-2-5p, hsa-miR-5582-5p, hsa-miR-511-5p, hsa-miR-6830-3p, hsa-miR-1305, hsa-miR-33a-5p, hsa-miR-2116-3p, hsa-miR-6088, hsa-miR-4275, hsa-miR-532-3p, hsa-miR-6797-5p, hsa-miR-6827-3p, hsa-miR-6511a-5p, hsa-miR-4684-5p, hsa-miR-524-5p,
hsa-miR-4284, hsa-miR-7977, hsa-miR-3691-3p, hsa-miR-449a, hsa-miR-548ax, hsa-miR-1827, hsa-miR-558, hsa-miR-24-3p, hsa-miR-4739, hsa-miR-34c-5p, hsa-miR-6845-3p, hsa-miR-582-5p, hsa-miR-101-3p, hsa-miR-6763-5p, hsa-miR-5585-5p, hsa-miR-2467-3p, hsa-miR-1249-5p, hsa-miR-30b-5p, hsa-miR-340-3p, hsa-miR-520d-5p, hsa-miR-30e-5p, hsa-miR-6875-5p, hsa-miR-1343-5p, hsa-miR-4713-5p, hsa-miR-26b-5p,
hsa-miR-1910-3p, hsa-miR-1252-5p, hsa-miR-6875-3p, hsa-miR-4756-5p, hsa-miR-6825-5p, hsa-miR-744-5p, hsa-miR-491-5p, hsa-miR-4487, hsa-miR-3150a-3p, hsa-miR-4649-3p
